interstitial matrix (GO:0005614)
Mus musculus, miEAA, GO Annotations indirect mature

microRNAs (61):
mmu-miR-329-3p mmu-miR-1843b-3p mmu-miR-346-3p mmu-miR-1839-5p mmu-miR-362-3p mmu-miR-3065-5p mmu-miR-708-5p mmu-miR-494-3p mmu-miR-665-3p mmu-miR-129-2-3p mmu-miR-466e-3p mmu-miR-29a-3p mmu-miR-1a-3p mmu-miR-466i-3p mmu-miR-692 mmu-miR-1955-3p mmu-miR-466q mmu-miR-343 mmu-miR-18a-5p mmu-miR-339-5p mmu-miR-425-5p mmu-miR-29b-3p mmu-miR-3473c mmu-miR-3473b mmu-miR-7b-5p
mmu-miR-10a-5p mmu-miR-133a-3p mmu-miR-490-5p mmu-miR-3090-5p mmu-miR-758-3p mmu-miR-139-3p mmu-miR-532-3p mmu-miR-546 mmu-miR-706 mmu-miR-1964-5p mmu-miR-301b-3p mmu-miR-804 mmu-miR-467g mmu-miR-374c-5p mmu-miR-5126 mmu-miR-466d-3p mmu-miR-669d-5p mmu-miR-28a-5p mmu-miR-1192 mmu-miR-7a-5p mmu-miR-10b-5p mmu-miR-466f-3p mmu-miR-467f mmu-miR-15a-5p mmu-miR-5114
mmu-miR-17-5p mmu-miR-466a-3p mmu-miR-362-5p mmu-miR-129-1-3p mmu-miR-297b-3p mmu-miR-5099 mmu-miR-196a-5p mmu-miR-19b-3p mmu-miR-669c-3p mmu-miR-196b-5p mmu-miR-495-3p
